Organism: Sus scrofa
Source: Gene Ontology annotations
Aspect: biological process
Evidence codes: ISS sequence or structural similarity

Genes annotated directly (1):
- MASTL (microtubule associated serine/threonine kinase like): involved in, ISS

GO term: female meiosis II
The cell cycle process in which the second meiotic division occurs in the female germline.
Identifier: GO:0007147
Synonyms: female meiosis II nuclear division
Parent terms: is a meiosis II; is a female meiotic nuclear division
